Organism: Homo sapiens
Source: Enrichr library DisGeNET
Set type: genes associated with a disease
Resource: https://www.disgenet.org

Genes (26):
BMP15, DHH, DMRT3, FGFR3, FSHR, GART, GATA4, HSD17B4, KIT, MAP3K1, NR0B1, NR5A1, NUP107, PAICS, PSMC3IP, RXYLT1, SOX9, SPIDR, SRY, STK11, TWNK, VAMP7, WT1, WWOX, ZFPM2,
ZFY

Gene list: Gonadal Dysgenesis, Mixed
